Organism: Bos taurus
Source: Gene Ontology annotations
Aspect: molecular function
Evidence codes: IEA electronic annotation

Genes annotated directly: enables, IEA (4):
METTL5, PRMT1, HEMK1, HNMT

Further genes annotated to more specific terms (89):
- KMT2C (lysine methyltransferase 2C)
- PRMT2 (protein arginine methyltransferase 2)
- TP53BP1 (tumor protein p53 binding protein 1)
- RNMT (RNA guanine-7 methyltransferase)
- TRMT1 (tRNA methyltransferase 1)
- SUV39H2 (SUV39H2 histone lysine methyltransferase)
- DIMT1 (DIM1 rRNA methyltransferase and ribosome maturation factor)
- PRMT8 (protein arginine methyltransferase 8)
- PRMT6 (protein arginine methyltransferase 6)
- LOC112443696
- ASH1L (ASH1 like histone lysine methyltransferase)
- KMT2B (lysine methyltransferase 2B)
- PRMT5 (protein arginine methyltransferase 5)
- SETD5 (SET domain containing 5)
- SETD1B (SET domain containing 1B, histone lysine methyltransferase)
- CARNMT1
- METTL21C (methyltransferase 21C, AARS1 lysine)
- ATPSCKMT
- PRMT3 (protein arginine methyltransferase 3)
- EEF2KMT (eukaryotic elongation factor 2 lysine methyltransferase)
- SUV39H1 (SUV39H1 histone lysine methyltransferase)
- PRDM9 (PR domain containing 9)
- SETDB1 (SET domain bifurcated histone lysine methyltransferase 1)
- NDUFAF7 (NADH:ubiquinone oxidoreductase complex assembly factor 7)
- A0AAA9SSU7
- PRDM8 (PR/SET domain 8)
- METTL13 (methyltransferase 13, eEF1A N-terminus and K55)
- G3X834
- GNMT
- SMYD1 (SET and MYND domain containing 1)
- ANTKMT (adenine nucleotide translocase lysine methyltransferase)
- CSKMT (citrate synthase lysine methyltransferase)
- SETD1A (SET domain containing 1A, histone lysine methyltransferase)
- SETD3 (SET domain containing 3, actin N3(tau)-histidine methyltransferase)
- KMT2A (lysine methyltransferase 2A)
- EZH1 (enhancer of zeste 1 polycomb repressive complex 2 subunit)
- NSD2 (nuclear receptor binding SET domain protein 2)
- HEMK2 (HemK methyltransferase 2, ETF1 glutamine and histone H4 lysine)
- SPOUT1 (SPOUT domain containing methyltransferase 1)
- METTL25B (methyltransferase like 25B)
- EEF1AKMT1 (EEF1A lysine methyltransferase 1)
- ETFBKMT (electron transfer flavoprotein subunit beta lysine methyltransferase)
- EZH2 (enhancer of zeste 2 polycomb repressive complex 2 subunit)
- VCPKMT (valosin containing protein lysine methyltransferase)
- EEF1AKMT3 (EEF1A lysine methyltransferase 3)
- TRMT11 (tRNA methyltransferase 11 homolog)
- SETD7 (SET domain containing 7, histone lysine methyltransferase)
- KMT2D (lysine methyltransferase 2D)
- PNMT
- TFB2M (transcription factor B2, mitochondrial)
- METTL15 (methyltransferase like 15)
- SMYD2 (SET and MYND domain containing 2)
- KMT5B (lysine methyltransferase 5B)
- EHMT2 (euchromatic histone lysine methyltransferase 2)
- ECE2 (endothelin converting enzyme 2)
- PRMT7 (protein arginine methyltransferase 7)
- KMT5A (lysine methyltransferase 5A)
- NNMT
- METTL9 (methyltransferase 9, His-X-His N1(pi)-histidine)
- PRMT9 (protein arginine methyltransferase 9)
- THUMPD3 (THUMP domain containing 3)
- TRMT1L (tRNA methyltransferase 1 like)
- SETMAR (SET domain without mariner transposase fusion)
- FBL (fibrillarin)
- PEMT
- PRDM2 (PR/SET domain 2)
- NSD3 (nuclear receptor binding SET domain protein 3)
- SETD6 (SET domain containing 6, protein lysine methyltransferase)
- NSD1 (nuclear receptor binding SET domain protein 1)
- SMYD3 (SET and MYND domain containing 3)
- KMT5C (lysine methyltransferase 5C)
- CARM1 (coactivator associated arginine methyltransferase 1)
- TFB1M (transcription factor B1, mitochondrial)
- SETDB2 (SET domain bifurcated histone lysine methyltransferase 2)
- DOT1L (DOT1 like histone lysine methyltransferase)
- FBXO11 (F-box protein 11)
- SETD2 (SET domain containing 2, histone lysine methyltransferase)
- EEF1AKMT2 (EEF1A lysine methyltransferase 2)
- CAMKMT
- PRDM6 (PR/SET domain 6)
- ZCCHC4 (zinc finger CCHC-type containing 4)
- METTL18 (methyltransferase 18, RPL3 N3(tau)-histidine)
- SETD4 (SET domain containing 4)
- FDXACB1 (ferredoxin-fold anticodon binding domain containing 1)
- METTL21A (methyltransferase 21A, HSPA lysine)
- EHMT1 (euchromatic histone lysine methyltransferase 1)
- SMYD5 (SMYD family member 5)
- PRDM16 (PR/SET domain 16)
- METTL23 (methyltransferase like 23)

GO term: N-methyltransferase activity
Catalysis of the transfer of a methyl group to the nitrogen atom of an acceptor molecule.
Identifier: GO:0008170
Parent terms: is a methyltransferase activity
Child terms with annotated genes: rRNA (adenine-N6,N6-)-dimethyltransferase activity (4); phosphatidyl-N-methylethanolamine N-methyltransferase activity (1); mRNA 5'-cap (guanine-N7-)-methyltransferase activity (1); phenylethanolamine N-methyltransferase activity (1); phosphatidylethanolamine N-methyltransferase activity (1); nicotinamide N-methyltransferase activity (1); rRNA (adenine-N6-)-methyltransferase activity (3); arginine N-methyltransferase activity (12); lysine N-methyltransferase activity (54); glycine N-methyltransferase activity (2); protein-L-histidine N-tele-methyltransferase activity (2); protein-glutamine N-methyltransferase activity (3); histamine N-methyltransferase activity (1); rRNA (uridine-N3-)-methyltransferase activity (2); rRNA (cytosine-N4-)-methyltransferase activity (1); protein-L-histidine N-pros-methyltransferase activity (2); tRNA (guanine(10)-N2)-methyltransferase activity (1); tRNA (guanine(26)-N2)-dimethyltransferase activity (1); tRNA (guanine(6)-N2)-methyltransferase activity (1); tRNA (guanine(27)-N2)-dimethyltransferase activity (1)
